Organism: Escherichia coli K-12 MG1655
Source: iModulonDB, dataset precise1k
Method: independent component analysis of an RNA expression compendium
Expression variance explained: 0.08%

Member genes:
- kdpE (b0694): DNA-binding transcriptional activator KdpE [Transcription]
- kdpD (b0695): sensory histidine kinase KdpD [Signal transduction mechanisms]
- kdpC (b0696): K(+) transporting P-type ATPase subunit KdpC [Inorganic ion transport and metabolism]
- kdpB (b0697): K(+) transporting P-type ATPase subunit KdpB [Inorganic ion transport and metabolism]
- kdpA (b0698): K(+) transporting P-type ATPase subunit KdpA [Inorganic ion transport and metabolism]

iModulon: Potassium iModulon
Regulator: KdpE
Function: Potassium sensing and transport
Category: Uncharacterized
Overlap with the known regulon: precision 60%, recall 100%
